# B cell, Lymph node

Organism: Homo sapiens
Source: CellMarker 2.0
Tissue: Lymph node
Condition: normal

Marker genes (11):
- FCGR2A (Fc gamma receptor IIa): reported as CD32; experiment (PMID 15351991)
- FCER2 (Fc epsilon receptor II): reported as CD23; experiment (PMID 15351991, 18568347)
- MS4A1 (membrane spanning 4-domains A1): reported as CD20; experiment (PMID 15390188, 18568347, 8750633)
- CD19 (CD19 molecule): experiment (PMID 11777535, 28851380, 31345789)
- PAX5 (paired box 5): experiment (PMID 22324490)
- CR2 (complement C3d receptor 2): reported as CD21; experiment (PMID 11777535, 15351991, 32580941)
- CD80 (CD80 molecule): experiment (PMID 15351991)
- CD27 (CD27 molecule): experiment (PMID 28851380)
- SLC22A2 (solute carrier family 22 member 2): reported as OCT2; experiment (PMID 22324490)
- CD40LG (CD40 ligand): experiment (PMID 28851380)
- BOB-1: experiment (PMID 22324490)

Cell Ontology: CL:0000236
Papers: Phenotype of Hodgkin and Sternberg-Reed cells and expression of CD57 (LEU7) antigen. Leukemia & lymphoma 1995 (PMID 8750633) | Monoclonal antibodies to lymphocyte surface antigens for cetacean homologues to CD2, CD19 and CD21. Veterinary immunology and immunopathology 2002 (PMID 11777535) | B-cell subsets in blood and lymphoid organs in Macaca fascicularis. Cytometry. Part A : the journal of the International Society for Analytical Cytology 2004 (PMID 15351991) | Application of combined immunofluorescence and fluorescence in situ hybridization on paraffin-embedded sections to characterize T-cell lymphoma with EBV-infected B-cell blasts. Genes, chromosomes & cancer 2004 (PMID 15390188) | Identification of novel tumor antigens with patient-derived immune-selected antibodies. Cancer immunology, immunotherapy : CII 2008 (PMID 18568347) | Use of an expanded immunohistochemical panel to distinguish cutaneous Hodgkin lymphoma from histopathologic imitators. Journal of cutaneous pathology 2012 (PMID 22324490) | Vaccine-draining lymph nodes of cancer patients for generating anti-cancer antibodies. Journal of translational medicine 2017 (PMID 28851380) | Epigenomics and Single-cell Sequencing Define a Developmental Hierarchy in Langerhans Cell Histiocytosis. Cancer discovery 2019 (PMID 31345789)
